Organism: Homo sapiens
Source: Enrichr library BioPlex 2017
Set type: proteins that physically interact with the named protein or belong to its complex
Resource: http://bioplex.hms.harvard.edu/

Genes (51):
- ABCB6 (ATP binding cassette subfamily B member 6 (LAN blood group))
- ACVR2B (activin A receptor type 2B)
- ADCK1 (aarF domain containing kinase 1)
- ARF5 (ARF GTPase 5)
- ARL5B (ARF like GTPase 5B)
- ARL8B (ARF like GTPase 8B)
- ARV1 (ARV1 fatty acid homeostasis modulator)
- ASPHD2 (aspartate beta-hydroxylase domain containing 2)
- ATL3 (atlastin GTPase 3)
- ATP12A (ATPase H+/K+ transporting non-gastric alpha2 subunit)
- ATP7B (ATPase copper transporting beta)
- BTAF1 (B-TFIID TATA-box binding protein associated factor 1)
- CDC42BPB (CDC42 binding protein kinase beta)
- CDS1 (CDP-diacylglycerol synthase 1)
- DHRS7 (dehydrogenase/reductase 7)
- DPH6 (diphthamine biosynthesis 6)
- DSTYK (dual serine/threonine and tyrosine protein kinase)
- F2R (coagulation factor II thrombin receptor)
- FADS1 (fatty acid desaturase 1)
- FAR2 (fatty acyl-CoA reductase 2)
- FNDC3A (fibronectin type III domain containing 3A)
- GJC1 (gap junction protein gamma 1)
- GNPAT (glyceronephosphate O-acyltransferase)
- GPHRA (golgi pH regulator A)
- GPR50 (G protein-coupled receptor 50)
- HCCS (holocytochrome c synthase)
- LMBR1 (limb development membrane protein 1)
- LMBRD2 (LMBR1 domain containing 2)
- MAD2L2 (mitotic arrest deficient 2 like 2)
- MBLAC2 (metallo-beta-lactamase domain containing 2)
- MIPEP (mitochondrial intermediate peptidase)
- MT-CO1 (mitochondrially encoded cytochrome c oxidase I)
- MTG1 (mitochondrial ribosome associated GTPase 1)
- NDUFAF1 (NADH:ubiquinone oxidoreductase complex assembly factor 1)
- PANX1 (pannexin 1)
- PRXL2A (peroxiredoxin like 2A)
- PTRH2 (peptidyl-tRNA hydrolase 2)
- RAB32 (RAB32, member RAS oncogene family)
- RAB3B (RAB3B, member RAS oncogene family)
- RAB4A (RAB4A, member RAS oncogene family)
- RAP1B (RAP1B, member of RAS oncogene family)
- RETREG2 (reticulophagy regulator family member 2)
- SLC19A2 (solute carrier family 19 member 2)
- SLC35G2 (solute carrier family 35 member G2)
- SLC61A1 (solute carrier family 61 member 1)
- SLC6A8 (solute carrier family 6 member 8)
- TAP1 (transporter 1, ATP binding cassette subfamily B member)
- TMT1B (thiol methyltransferase 1B)
- TTK (TTK protein kinase)
- USP30 (ubiquitin specific peptidase 30)
- ZNG1C (Zn regulated GTPase metalloprotein activator 1C)

Set: GRPR
